# all-trans-retinol 13,14-reductase activity

Organism: Danio rerio
Source: Gene Ontology annotations
Aspect: molecular function
Evidence codes: IBA biological aspect of ancestor; IDA direct assay; IEA electronic annotation

Catalysis of the reaction: all-trans-13,14-dihydroretinol + A = all-trans-retinol + AH(2). Note that this reaction has only been observed to occur in the opposite direction.

Genes annotated directly (1):
- retsat.2 (retinol saturase, tandem duplicate 2): enables, IDA PMID:17253779; IEA; IBA

Identifier: GO:0051786
Synonyms: (13,14)-all-trans-retinol saturase activity; all-trans-13,14-dihydroretinol:acceptor 13,14-oxidoreductase activity; all-trans-retinol:all-trans-13,14-dihydroretinol saturase activity
Parent terms: is a oxidoreductase activity, acting on the CH-CH group of donors
